microRNA set: GO0008429 phosphatidylethanolamine binding
Species: Homo sapiens
Database: miEAA, miRWalk GO mature

microRNAs (15):
hsa-miR-224-5p, hsa-miR-155-5p, hsa-miR-423-5p, hsa-miR-375-3p, hsa-miR-122-5p, hsa-miR-484, hsa-miR-7-5p, hsa-miR-222-3p, hsa-miR-92a-3p, hsa-miR-124-3p, hsa-miR-25-3p, hsa-miR-1301-3p, hsa-miR-335-5p, hsa-miR-324-3p, hsa-miR-320a-3p
